Relations of Homo sapiens CT47A11 in curated interaction databases, through Pathway Commons

CT47A11 interacts with CSAG2 (IntAct) [PMID 32761762]; CSAG3 (IntAct) [PMID 32761762].